Organism: Aspergillus nidulans FGSC A4
Source: Gene Ontology annotations
Aspect: biological process
Evidence codes: IEP expression pattern; IMP mutant phenotype

Genes annotated directly (8):
- acuD: acts upstream of or within, IMP PMID:3010050; IMP PMID:9829933
- facA: acts upstream of or within, IMP PMID:2571070; IMP PMID:9829933
- ANIA_07287 (protein acuL): acts upstream of or within, IMP PMID:24835019; IMP PMID:3622
- acuE: acts upstream of or within, IMP PMID:2571070; IMP PMID:3622; IMP PMID:9829933
- ANIA_05356 (carnitine:acyl carnitine antiporter): acts upstream of or within, IMP PMID:10369894; IMP PMID:12892634; IMP PMID:3622
- ANIA_01059 (carnitine O-acetyltransferase facC): involved in, IMP PMID:9829933
- facB (C6 transcription factor FacB/Cat8): acts upstream of or within, IEP PMID:2685573; IMP PMID:9197408; IMP PMID:9367656; IMP PMID:9829933
- ANIA_06279 (carnitine O-acetyltransferase acuJ): acts upstream of or within, IMP PMID:9829933

GO term: acetate catabolic process
The chemical reactions and pathways resulting in the breakdown of acetate, the anion of acetic acid.
Identifier: GO:0045733
Synonyms: acetate breakdown; acetate catabolism; acetate degradation
Parent terms: is a acetate metabolic process; is a monocarboxylic acid catabolic process
